# MPO granulocyte, Bone marrow

Organism: Homo sapiens
Source: CellMarker 2.0
Tissue: Bone marrow
Condition: normal

Marker genes (2):
- MPO (myeloperoxidase): experiment (PMID 34349096)
- AZU1 (azurocidin 1): experiment (PMID 34349096)

Papers: Dysregulated hematopoiesis in bone marrow marks severe COVID-59. Cell discovery 2021 (PMID 34349096)
